# sublingual ganglion

Organism: Mus musculus
Source: Alliance of Genome Resources curated wild-type expression
Aspect: anatomical structure

Genes expressed here (3):
- Phox2a (paired-like homeobox 2a): (TS21, knock-in reporter) PMID:10882479
- Phox2b (paired-like homeobox 2b): (TS21, immunohistochemistry) PMID:14627646
- Rgs4 (regulator of G-protein signaling 4): (TS21, RNA in situ) PMID:14627646

Identifier: EMAPA:37006
Parent terms: is a parasympathetic ganglion
